Disease: familial hyperlipidemia
Species: Caenorhabditis elegans
Database: Alliance of Genome Resources disease annotations
Description: A lipid metabolism disease that is characterized by elevated levels of lipids in the blood.
Identifier: DOID:1168
Synonyms: familial hyperlipoproteinemia; hyperlipemia; hyperlipemias; hyperlipidaemia; hyperlipidemia; lipemia
Parent terms: is a lipid metabolism disorder; is a Dyslipidemias
Child terms with annotated genes: glycogen storage disease IX (3); familial combined hyperlipidemia (10); Hypercholesterolemia (13); Hyperlipoproteinemias (11)
Evidence codes: IEA electronic annotation

Associated genes (143):
- scav-4 (SCAVenger receptor (CD36 family) related): implicated via orthology, IEA based on CD36 (Hsa)
- acs-22 (Very long-chain fatty acid transport protein;long-chain-fatty-acid--CoA ligase): marker via orthology, IEA based on Slc27a1 (Rno)
- ham-3 (SWI/SNF chromatin-remodeling accessory subunit 1): marker via orthology, IEA based on Smarcd1 (Rno)
- scav-3 (Sensory neuron membrane protein 2): implicated via orthology, IEA based on CD36 (Hsa)
- cyp-35B2 (CYtochrome P450 family): marker via orthology, IEA based on Cyp2e1 (Rno)
- gpx-4 (Glutathione peroxidase): implicated via orthology, IEA based on GPX3 (Hsa)
- nhr-35 (Nuclear hormone receptor family member nhr-35): implicated via orthology, IEA based on HNF4A (Hsa)
- cyp-14A5 (CYtochrome P450 family): marker via orthology, IEA based on Cyp2e1 (Rno)
- nhr-6 (Nuclear hormone receptor family member nhr-6): implicated via orthology, IEA based on Nr4a1 (Rno)
- abcx-1 (ABC transporter family G domain-containing protein): implicated via orthology, IEA based on ABCG8 (Hsa)
- daf-9 (3-ketosteroid oxygenase;Cytochrome P450): marker via orthology, IEA based on Cyp2e1 (Rno)
- cyp-36A1 (putative cytochrome P450 CYP36A1): marker via orthology, IEA based on Cyp2e1 (Rno)
- cyp-33C9 (CYtochrome P450 family): marker via orthology, IEA based on Cyp2e1 (Rno)
- gtl-1 (TRPM SLOG domain-containing protein): implicated via orthology, IEA based on TRPM1 (Hsa)
- srp-7 (Serpin domain-containing protein): marker via orthology, IEA based on SERPINF2 (Hsa), Serpinc1 (Rno), Serpinf2 (Rno)
- gfat-1 (glutamine--fructose-6-phosphate transaminase (isomerizing)): implicated via orthology, IEA based on GFPT1 (Hsa) | marker via orthology, IEA based on Gfpt1 (Rno)
- cyp-35D1 (putative cytochrome P450 cyp-35D1): marker via orthology, IEA based on Cyp2e1 (Rno)
- mml-1 (BHLH domain-containing protein;Protein WBSCR14 homolog): marker via orthology, IEA based on Mlxipl (Rno) | implicated via orthology, IEA based on MLXIPL (Hsa)
- gpx-5 (Glutathione peroxidase): implicated via orthology, IEA based on GPX3 (Hsa)
- cyp-34A9 (CYtochrome P450 family): marker via orthology, IEA based on Cyp2e1 (Rno)
- cyp-34A2 (CYtochrome P450 family): marker via orthology, IEA based on Cyp2e1 (Rno)
- ahr-1 (Aryl hydrocarbon receptor protein 1): marker via orthology, IEA based on Ahr (Rno)
- cyp-14A2 (CYtochrome P450 family): marker via orthology, IEA based on Cyp2e1 (Rno)
- pgp-8 (P-GlycoProtein related): implicated via orthology, IEA based on ABCB1 (Hsa)
- Y94H6A.7 (Low molecular weight phosphotyrosine protein phosphatase): implicated via orthology, IEA based on ACP1 (Hsa)
- srp-6 (Serpin domain-containing protein): marker via orthology, IEA based on Serpinc1 (Rno), Serpinf2 (Rno)
- cyp-34A6 (CYtochrome P450 family): marker via orthology, IEA based on Cyp2e1 (Rno)
- gon-2 (LSDAT_euk domain-containing protein;Transient receptor potential channel): implicated via orthology, IEA based on TRPM1 (Hsa)
- cyp-33C1 (CYtochrome P450 family): marker via orthology, IEA based on Cyp2e1 (Rno)
- T06A4.1 (Peptidase M14 domain-containing protein;Zinc carboxypeptidase A 1): marker via orthology, IEA based on CPB2 (Hsa)
- ced-3 (Cell death protein 3 subunit p17): marker via orthology, IEA based on Casp3 (Rno)
- gtl-2 (LSDAT_euk domain-containing protein): implicated via orthology, IEA based on TRPM1 (Hsa)
- mlt-11 (Papilin): marker via orthology, IEA based on TFPI (Hsa)
- F02D8.4 (Peptidase M14 domain-containing protein): marker via orthology, IEA based on CPB2 (Hsa)
- nhr-69 (Nuclear hormone receptor family member nhr-69): implicated via orthology, IEA based on HNF4A (Hsa)
- scav-6 (SCAVenger receptor (CD36 family) related): implicated via orthology, IEA based on CD36 (Hsa)
- gspd-1 (Glucose-6-phosphate 1-dehydrogenase): marker via orthology, IEA based on G6pd (Rno)
- srp-2 (Serpin domain-containing protein): marker via orthology, IEA based on SERPINF2 (Hsa), Serpinc1 (Rno), Serpinf2 (Rno)
- cyp-35B3 (CYtochrome P450 family): marker via orthology, IEA based on Cyp2e1 (Rno)
- hosl-1 (Hormone-sensitive lipase): implicated via orthology, IEA based on Lipe (Rno)
- mif-1 (L-dopachrome isomerase): marker via orthology, IEA based on Mif (Rno)
- pgp-14 (P-glycoprotein 14): implicated via orthology, IEA based on ABCB1 (Hsa)
- scav-5 (SCAVenger receptor (CD36 family) related): implicated via orthology, IEA based on CD36 (Hsa)
- cyp-33C12 (CYtochrome P450 family): marker via orthology, IEA based on Cyp2e1 (Rno)
- cyp-33B1 (CYtochrome P450 family): marker via orthology, IEA based on Cyp2e1 (Rno)
- cyp-33C7 (CYtochrome P450 family): marker via orthology, IEA based on Cyp2e1 (Rno)
- cyp-33C2 (CYtochrome P450 family): marker via orthology, IEA based on Cyp2e1 (Rno)
- W03D8.8 (BAAT/acyl-CoA thioester hydrolase protein): implicated via orthology, IEA based on Acot1 (Rno)
- cyp-35A4 (CYtochrome P450 family): marker via orthology, IEA based on Cyp2e1 (Rno)
- rps-12 (Small ribosomal subunit protein eS12): marker via orthology, IEA based on Rps12 (Rno)
- pgp-9 (P-GlycoProtein related): implicated via orthology, IEA based on ABCB1 (Hsa)
- cyp-14A1 (CYtochrome P450 family): marker via orthology, IEA based on Cyp2e1 (Rno)
- sod-2 (Superoxide dismutase): implicated via orthology, IEA based on SOD2 (Hsa)
- gldi-2 (EGF-like domain-containing protein): implicated via orthology, IEA based on Ldlr (Rno) | marker via orthology, IEA based on LDLR (Hsa), Ldlr (Rno), Vldlr (Rno)
- T28F3.5 (acetyl-CoA carboxylase): marker via orthology, IEA based on Acaca (Rno), Acacb (Rno)
- cyp-34A5 (CYtochrome P450 family): marker via orthology, IEA based on Cyp2e1 (Rno)
- gsr-1 (Glutathione reductase, mitochondrial): implicated via orthology, IEA based on Gsr (Rno)
- let-363 (Target of rapamycin homolog): implicated via orthology, IEA based on Mtor (Rno)
- cyp-33C4 (CYtochrome P450 family): marker via orthology, IEA based on Cyp2e1 (Rno)
- cyp-33C5 (CYtochrome P450 family): marker via orthology, IEA based on Cyp2e1 (Rno)
- sbp-1 (Processed sterol regulatory element binding protein sbp-1): implicated via orthology, IEA based on SREBF2 (Hsa) | marker via orthology, IEA based on SREBF2 (Hsa), Srebf1 (Rno), Srebf2 (Rno)
- nipi-3 (Protein nipi-3): implicated via orthology, IEA based on TRIB1 (Hsa)
- cyp-33E1 (CYtochrome P450 family): marker via orthology, IEA based on Cyp2e1 (Rno)
- gfat-2 (glutamine--fructose-6-phosphate transaminase (isomerizing)): implicated via orthology, IEA based on GFPT1 (Hsa) | marker via orthology, IEA based on Gfpt1 (Rno)
- arrd-6 (Arrestin C-terminal-like domain-containing protein): implicated via orthology, IEA based on TXNIP (Hsa)
- pgp-1 (Multidrug resistance protein pgp-1): implicated via orthology, IEA based on ABCB1 (Hsa)
- F32H2.6 (Beta-ketoacyl synthase-like N-terminal domain-containing protein): marker via orthology, IEA based on Fasn (Rno)
- poml-3 (SMP-30/Gluconolactonase/LRE-like region domain-containing protein): marker via orthology, IEA based on Pon1 (Rno) | implicated via orthology, IEA based on PON1 (Hsa), Pon1 (Rno)
- mec-6 (Mechanosensory abnormality protein 6): marker via orthology, IEA based on Pon1 (Rno) | implicated via orthology, IEA based on PON1 (Hsa), Pon1 (Rno)
- cyp-35B1 (CYtochrome P450 family): marker via orthology, IEA based on Cyp2e1 (Rno)
- plag-15 (PhosphoLipase A2 Group): implicated via orthology, IEA based on Lcat (Rno)
- pyk-1 (Pyruvate kinase): marker via orthology, IEA based on Pklr (Rno)
- cyp-33C8 (CYtochrome P450 family): marker via orthology, IEA based on Cyp2e1 (Rno)
- poml-4 (Arylesterase): implicated via orthology, IEA based on PON1 (Hsa), Pon1 (Rno) | marker via orthology, IEA based on Pon1 (Rno)
- hmgr-1 (3-hydroxy-3-methylglutaryl coenzyme A reductase): implicated via orthology, IEA based on HMGCR (Hsa), Hmgcr (Rno) | marker via orthology, IEA based on Hmgcr (Rno)
- acs-20 (long-chain-fatty-acid--CoA ligase): marker via orthology, IEA based on Slc27a1 (Rno)
- C31H5.6 (BAAT/Acyl-CoA thioester hydrolase C-terminal domain-containing protein;BAAT/acyl-CoA thioester hydrolase protein): implicated via orthology, IEA based on Acot1 (Rno)
- nhr-64 (Nuclear hormone receptor family member nhr-64): implicated via orthology, IEA based on HNF4A (Hsa)
- scav-2 (SCAVenger receptor (CD36 family) related): implicated via orthology, IEA based on CD36 (Hsa)
- poml-2 (Arylesterase): marker via orthology, IEA based on Pon1 (Rno) | implicated via orthology, IEA based on PON1 (Hsa), Pon1 (Rno)
- pgp-12 (P-GlycoProtein related): implicated via orthology, IEA based on ABCB1 (Hsa)
- dgtr-1 (Acyltransferase): marker via orthology, IEA based on Dgat2 (Rno)
- rig-5 (Ig-like domain-containing protein): implicated via orthology, IEA based on NTM (Hsa)
- fasn-1 (Fatty acid synthase): marker via orthology, IEA based on Fasn (Rno)
- cyp-35A5 (CYtochrome P450 family): marker via orthology, IEA based on Cyp2e1 (Rno)
- ndub-6 (NADH dehydrogenase): marker via orthology, IEA based on Ndufb6 (Rno)
- Y53G8B.2 (Acyltransferase): marker via orthology, IEA based on Dgat2 (Rno)
- srp-8 (Serpin domain-containing protein): marker via orthology, IEA based on SERPINF2 (Hsa), Serpinc1 (Rno), Serpinf2 (Rno)
- let-756 (Protein let-756): marker via orthology, IEA based on FGF2 (Hsa)
- pgp-2 (ABC-type xenobiotic transporter): implicated via orthology, IEA based on ABCB1 (Hsa)
- sdn-1 (Syndecan;putative syndecan): implicated via orthology, IEA based on Sdc1 (Rno)
- K05B2.4 (Acyl-coenzyme A thioesterase 1-like): implicated via orthology, IEA based on Acot1 (Rno)
- K07B1.4 (Acyltransferase): marker via orthology, IEA based on Dgat2 (Rno)
- cyp-34A10 (CYtochrome P450 family): marker via orthology, IEA based on Cyp2e1 (Rno)
- dach-1 (CYtochrome P450 family): marker via orthology, IEA based on Cyp2e1 (Rno)
- cyp-23A1 (CYtochrome P450 family): marker via orthology, IEA based on Cyp2e1 (Rno)
- cyp-34A7 (CYtochrome P450 family): marker via orthology, IEA based on Cyp2e1 (Rno)
- klo-1 (Glycoside hydrolase family 1 protein): implicated via orthology, IEA based on Kl (Rno)
- tag-290 (BPTI/Kunitz inhibitor domain-containing protein): marker via orthology, IEA based on TFPI (Hsa)
- mlcd-1 (Malonyl-CoA decarboxylase, mitochondrial): marker via orthology, IEA based on Mlycd (Rno)
- lam-2 (Laminin-like protein lam-2): implicated via orthology, IEA based on LAMC1 (Hsa)
- cyp-33C6 (CYtochrome P450 family): marker via orthology, IEA based on Cyp2e1 (Rno)
- adah-1 (adenosine deaminase): marker via orthology, IEA based on Ada (Rno)
- Y55F3BR.2 (BPTI/Kunitz inhibitor domain-containing protein;EB domain-containing protein): marker via orthology, IEA based on TFPI (Hsa)
- pgp-5 (P-GlycoProtein related): implicated via orthology, IEA based on ABCB1 (Hsa)
- fat-5 (Delta(9)-fatty-acid desaturase fat-5): marker via orthology, IEA based on Scd (Rno)
- pgp-6 (P-GlycoProtein related): implicated via orthology, IEA based on ABCB1 (Hsa)
- ace-2 (Carboxylic ester hydrolase): marker via orthology, IEA based on BCHE (Hsa)
- nhr-49 (NR LBD domain-containing protein;Nuclear hormone receptor family member nhr-49): implicated via orthology, IEA based on HNF4A (Hsa)
- pod-2 (acetyl-CoA carboxylase;biotin carboxylase): marker via orthology, IEA based on Acaca (Rno), Acacb (Rno)
- lev-9 (Protein lev-9): marker via orthology, IEA based on APOH (Hsa)
- scav-1 (SCAVenger receptor (CD36 family) related): implicated via orthology, IEA based on CD36 (Hsa)
- T05E7.1 (BAAT_C domain-containing protein): implicated via orthology, IEA based on Acot1 (Rno)
- cyp-33A1 (CYtochrome P450 family): marker via orthology, IEA based on Cyp2e1 (Rno)
- gpb-1 (Guanine nucleotide-binding protein subunit beta-1;WD_REPEATS_REGION domain-containing protein): implicated via orthology, IEA based on GNB3 (Hsa)
- pgp-3 (Multidrug resistance protein pgp-3): implicated via orthology, IEA based on ABCB1 (Hsa)
- gpx-3 (Glutathione peroxidase 3): implicated via orthology, IEA based on GPX3 (Hsa)
- scp-1 (Sterol regulatory element-binding protein cleavage-activating protein;WD_REPEATS_REGION domain-containing protein): marker via orthology, IEA based on Scap (Rno)
- K03B8.6 (uncharacterized protein): marker via orthology, IEA based on MMP9 (Hsa)
- cyp-35A3 (CYtochrome P450 family): marker via orthology, IEA based on Cyp2e1 (Rno)
- abt-2 (ABC transporter domain-containing protein): marker via orthology, IEA based on Abca1 (Rno)
- xbp-1 (X-box-binding protein 1): marker via orthology, IEA based on Xbp1 (Rno)
- cyp-33C11 (CYtochrome P450 family): marker via orthology, IEA based on Cyp2e1 (Rno)
- dsc-4 (Microsomal triglyceride transfer protein homolog): marker via orthology, IEA based on Mttp (Rno)
- hsp-60 (Chaperonin homolog Hsp-60, mitochondrial;Heat shock protein 60): implicated via orthology, IEA based on HSPD1 (Hsa)
- pgp-4 (P-GlycoProtein related): implicated via orthology, IEA based on ABCB1 (Hsa)
- cyp-34A8 (CYtochrome P450 family): marker via orthology, IEA based on Cyp2e1 (Rno)
- pgp-7 (P-GlycoProtein related): implicated via orthology, IEA based on ABCB1 (Hsa)
- cyp-14A4 (CYtochrome P450 family): marker via orthology, IEA based on Cyp2e1 (Rno)
- cyp-34A1 (CYtochrome P450 family): marker via orthology, IEA based on Cyp2e1 (Rno)
- fat-6 (Delta(9)-fatty-acid desaturase fat-6): marker via orthology, IEA based on Scd (Rno)
- ace-1 (Acetylcholinesterase 1): marker via orthology, IEA based on BCHE (Hsa)
- fat-7 (Delta(9)-fatty-acid desaturase fat-7): marker via orthology, IEA based on Scd (Rno)
- cyp-35A1 (CYtochrome P450 family): marker via orthology, IEA based on Cyp2e1 (Rno)
- acl-6 (Phospholipid/glycerol acyltransferase domain-containing protein;putative glycerol-3-phosphate acyltransferase, mitochondrial): marker via orthology, IEA based on Gpam (Rno)
- cyp-33E2 (CYtochrome P450 family): marker via orthology, IEA based on Cyp2e1 (Rno)
- klo-2 (Glycoside hydrolase family 1 protein): implicated via orthology, IEA based on Kl (Rno)
- sod-3 (Superoxide dismutase): implicated via orthology, IEA based on SOD2 (Hsa)
- cyp-35A2 (CYtochrome P450 family): marker via orthology, IEA based on Cyp2e1 (Rno)
- cyp-33C3 (CYtochrome P450 family): marker via orthology, IEA based on Cyp2e1 (Rno)
- swsn-2.2 (SWI/SNF chromatin-remodeling accessory subunit 2): marker via orthology, IEA based on Smarcd1 (Rno)
- cyp-35C1 (CYtochrome P450 family): marker via orthology, IEA based on Cyp2e1 (Rno)
- let-607 (CREB-H transcription factor homolog let-607): implicated via orthology, IEA based on CREB3L3 (Hsa)

Further genes annotated to more specific terms (10):
abch-1 add-1 add-2 phka-1 phkb-1 phkg-1 poml-1 R11F4.1 tol-1 W01C8.5
